poly(A)-specific ribonuclease activity
Homo sapiens, Harmonizome dataset GO Molecular Function Annotations 2023

Catalysis of the exonucleolytic cleavage of poly(A) to 5'-AMP. (Gene Ontology, GO_0004535)

Link: http://amigo.geneontology.org/amigo/term/GO:0004535
Set type: molecular function
Association: gene-molecular function associations from curated gene annotations
Measurement: association by literature curation

Genes (13):
CNOT1, CNOT2, CNOT6, CNOT6L, CNOT7, CNOT8, NLRP6, NOCT, PAN2, PARN, PDE12, PNLDC1, TOE1
